# Meningococcal Infections

Organism: Homo sapiens
Source: Comparative Toxicogenomics Database

Marker or mechanism genes (4):
- ACE (angiotensin I converting enzyme): PMID 11956052
- CFD (complement factor D): PMID 16527897
- CFH (complement factor H): PMID 20694013
- CFHR3 (complement factor H related 3): PMID 20694013

Identifier: MESH:D008589
